# Ripor2

Organism: Mus musculus
Source: miEAA, miRTarBase mature

microRNAs (11):
mmu-miR-10a-5p mmu-miR-339-5p mmu-miR-706 mmu-miR-290a-5p mmu-miR-532-5p mmu-miR-3079-5p mmu-miR-10b-5p mmu-miR-298-5p mmu-miR-709 mmu-miR-511-5p mmu-miR-292a-5p
